Organism: Mus musculus
Source: Mouse Genome Informatics, Mammalian Phenotype annotations of single-gene genotypes

Genes whose perturbation gives this phenotype (16):
- B9d2 (B9 protein domain 2): B9d2<tm1a(EUCOMM)Wtsi>/B9d2<tm1a(EUCOMM)Wtsi>
- Brd2 (bromodomain containing 2): Brd2<em1(IMPC)Wtsi>/Brd2<em1(IMPC)Wtsi>
- Cert1 (ceramide transporter 1): Cert1<tm1a(KOMP)Wtsi>/Cert1<tm1a(KOMP)Wtsi>
- Ece1 (endothelin converting enzyme 1): Ece1<tm1Reh>/Ece1<tm1Reh> PMID:9649553
- Ednra (endothelin receptor type A): Ednra<tm1Ywa>/Ednra<tm1Ywa> PMID:9649553
- Pax3 (paired box 3): Pax3<Sp-1H>/Pax3<Sp-1H> PMID:2619088
- Prrc2b (proline-rich coiled-coil 2B): Prrc2b<tm1a(EUCOMM)Wtsi>/Prrc2b<tm1a(EUCOMM)Wtsi>
- Rpgrip1l (Rpgrip1-like): Rpgrip1l<tm1a(EUCOMM)Wtsi>/Rpgrip1l<tm1a(EUCOMM)Wtsi>
- Setd5 (SET domain containing 5): Setd5<tm1a(EUCOMM)Wtsi>/Setd5<+>
- Sh3pxd2a (SH3 and PX domains 2A): Sh3pxd2a<tm1b(EUCOMM)Wtsi>/Sh3pxd2a<tm1b(EUCOMM)Wtsi>
- Smg9 (SMG9 nonsense mediated mRNA decay factor): Smg9<tm1b(EUCOMM)Wtsi>/Smg9<tm1b(EUCOMM)Wtsi>
- Sox4 (SRY (sex determining region Y)-box 4): Sox4<tm1Cle>/Sox4<tm1Cle> PMID:9815146
- Tfap2a (transcription factor AP-2, alpha): Tfap2a<tm1Hsv>/Tfap2a<tm1Hsv> PMID:11744375; Tfap2a<tm1.1Hsv>/Tfap2a<tm1.1Hsv> PMID:11744375
- Tgfb2 (transforming growth factor, beta 2): Tgfb2<tm1Doe>/Tgfb2<tm1Doe> PMID:11390347
- Traf6 (TNF receptor-associated factor 6): Traf6<tm2a(EUCOMM)Wtsi>/Traf6<tm2a(EUCOMM)Wtsi>
- Vegfa (vascular endothelial growth factor A): Vegfa<tm1Pec>/Vegfa<tm1Pec> PMID:12539040; Vegfa<tm4Pec>/Vegfa<tm4Pec> PMID:12539040

Phenotype: persistent right dorsal aorta
persistence of the right dorsal aorta after development; the right dorsal aorta normally regresses but when it persists, a double aortic arch develops; if the left dorsal aorta also regresses, a right aortic arch forms
Identifier: MP:0010572
Synonyms: right dorsal aorta remnant
Parent terms: is a abnormal dorsal aorta morphology
